rno-miR-129-5p
Rattus norvegicus, miRDB v6.0

Method: targets predicted by MirTarget, scored from 50 to 100; a score above 80 is most likely real

Predicted targets, score 80 to 90 (68):
- Sacm1l (SAC1 like phosphatidylinositide phosphatase)
- Cib2 (calcium and integrin binding family member 2)
- Cpne4 (copine 4)
- Lsm12 (LSM12 homolog)
- Gapt (Grb2-binding adaptor protein, transmembrane)
- Sult1a1 (sulfotransferase family 1A member 1)
- Ptp4a1 (protein tyrosine phosphatase 4A1)
- Pdc (phosducin)
- Pde1a (phosphodiesterase 1A)
- Abcc9 (ATP binding cassette subfamily C member 9)
- Nr2c2 (nuclear receptor subfamily 2, group C, member 2)
- Sbk1 (SH3 domain binding kinase 1)
- Scn9a (sodium voltage-gated channel alpha subunit 9)
- Myf5 (myogenic factor 5)
- Dmrta2 (DMRT-like family A2)
- Cd9 (CD9 molecule)
- Peg3 (paternally expressed 3)
- Hibch (3-hydroxyisobutyryl-CoA hydrolase)
- Atosa (atos homolog A)
- Pou3f1 (POU class 3 homeobox 1)
- Tmem39b (transmembrane protein 39b)
- Rbpms (RNA binding protein, mRNA processing factor)
- Klf9 (KLF transcription factor 9)
- Lmna (lamin A/C)
- Odf2l (outer dense fiber of sperm tails 2-like)
- Cfhr1 (complement factor H-related 1)
- Mapre1 (microtubule-associated protein, RP/EB family, member 1)
- Cdc42ep3 (CDC42 effector protein 3)
- Ifnk (interferon kappa)
- Kdm2a (lysine demethylase 2A)
- Slit3 (slit guidance ligand 3)
- Gfra2 (GDNF family receptor alpha 2)
- Aard (alanine and arginine rich domain containing protein)
- Jkamp (JNK1/MAPK8-associated membrane protein)
- Zmat2 (zinc finger, matrin type 2)
- Dusp10 (dual specificity phosphatase 10)
- Glyatl1 (glycine-N-acyltransferase-like 1)
- Cggbp1 (CGG triplet repeat binding protein 1)
- Jade1 (jade family PHD finger 1)
- Bclaf3 (BCLAF1 and THRAP3 family member 3)
- Ywhab (tyrosine 3-monooxygenase/tryptophan 5-monooxygenase activation protein, beta)
- Zfp9 (zinc finger protein 9)
- Ing3 (inhibitor of growth family, member 3)
- Samd11 (sterile alpha motif domain containing 11)
- Ube2k (ubiquitin-conjugating enzyme E2K)
- Rab10 (RAB10, member RAS oncogene family)
- Crim1 (cysteine rich transmembrane BMP regulator 1)
- Rims2 (regulating synaptic membrane exocytosis 2)
- Mycbp2 (MYC binding protein 2)
- Etv1 (ETS variant transcription factor 1)
- Fam221a (family with sequence similarity 221, member A)
- Ebf1 (EBF transcription factor 1)
- Pgr (progesterone receptor)
- Dipk2a (divergent protein kinase domain 2A)
- Cbx7 (chromobox 7)
- Ugcg (UDP-glucose ceramide glucosyltransferase)
- Rbms1 (RNA binding motif, single stranded interacting protein 1)
- Ccdc34 (coiled-coil domain containing 34)
- Runx1 (RUNX family transcription factor 1)
- Capzb (capping actin protein of muscle Z-line subunit beta)
- Mettl9 (methyltransferase 9, His-X-His N1(pi)-histidine)
- Ahdc1 (AT hook, DNA binding motif, containing 1)
- Got2 (glutamic-oxaloacetic transaminase 2)
- Nrxn1 (neurexin 1)
- Dorip1 (dopamine receptor interacting protein 1)
- Ckap4 (cytoskeleton-associated protein 4)
- Gabbr2 (gamma-aminobutyric acid type B receptor subunit 2)
- Pcdh19 (protocadherin 19)

Predicted targets, score 90 to 100 (38):
- Prkx (protein kinase cAMP-dependent X-linked catalytic subunit)
- Ets1 (ETS proto-oncogene 1, transcription factor)
- Map4k4 (mitogen-activated protein kinase kinase kinase kinase 4)
- Mef2a (myocyte enhancer factor 2a)
- Ago3 (argonaute RISC catalytic component 3)
- Ythdf1 (YTH N6-methyladenosine RNA binding protein F1)
- Ext1 (exostosin glycosyltransferase 1)
- Gpc3 (glypican 3)
- Neu1 (neuraminidase 1)
- Kctd4 (potassium channel tetramerization domain containing 4)
- Kcnd2 (potassium voltage-gated channel subfamily D member 2)
- Oxr1 (oxidation resistance 1)
- Celf5 (CUGBP, Elav-like family member 5)
- Vcp (valosin-containing protein)
- Daam1 (dishevelled associated activator of morphogenesis 1)
- Ccdc43 (coiled-coil domain containing 43)
- Nemf (nuclear export mediator factor)
- Sc5d (sterol-C5-desaturase)
- Etv5 (ETS variant transcription factor 5)
- Glcci1 (glucocorticoid induced 1)
- Camta1 (calmodulin binding transcription activator 1)
- Nrg2 (neuregulin 2)
- Lrrc4c (leucine rich repeat containing 4C)
- Slc17a6 (solute carrier family 17 member 6)
- Tnpo1 (transportin 1)
- Eif4g3 (eukaryotic translation initiation factor 4 gamma, 3)
- Rbfox1 (RNA binding fox-1 homolog 1)
- Zbtb20 (zinc finger and BTB domain containing 20)
- Duoxa1 (dual oxidase maturation factor 1)
- Pax6 (paired box 6)
- Zfp36l1 (zinc finger protein 36, C3H type-like 1)
- Ap3b1 (adaptor related protein complex 3 subunit beta 1)
- Elavl4 (ELAV like RNA binding protein 4)
- Sox4 (SRY-box transcription factor 4)
- Zfp281 (zinc finger protein 281)
- Pdp2 (pyruvate dehydrogenase phosphatase catalytic subunit 2)
- Rps6kb1 (ribosomal protein S6 kinase B1)
- Add3 (adducin 3)

Transcript models since retired from RefSeq, score 80 or more (1):
NM_001167842
